# Upper lip pit

Organism: Homo sapiens
Source: Human Phenotype Ontology gene annotations

Depression located on the vermilion of the upper lip, usually paramedian.

Genes with this phenotype in their diseases (1):
- TFAP2A (transcription factor AP-2 alpha): Branchio-oculo-facial syndrome (ORPHA:1297, occasional)

Identifier: HP:0100268
Parent terms: is a Abnormal upper lip morphology; is a Paramedian lip pit
